Organism: Homo sapiens
Source: ChEA3 tissue library, hematopoietic
Content: genes co-expressed with the factor in samples of this tissue

Co-expressed genes (300):
TNFRSF9, GRIK2, GPR157, GTF2IRD2, TTC1, SLC24A2, CCDC125, IGHVII-30-43, ZNF554, CRX, PLPP2, TATDN3, RASSF6, RP11-10O17.1, CA5A, DACT3, FGF13, NME7, RIMS2, ZBTB8B, TLCD2, TMEM145, RILPL1, DAPK2, SSTR2,
SLC1A6, USHBP1, HAMP, PCDHA4, ETFBKMT, FBXO27, PDE6A, TEX9, MOBP, AMN1, PDP2, CACNA1A, CYP3A5, C5AR2, RP11-286N22.8, ZNF519, MIPOL1, IYD, CHST6, ADAMTS4, C6orf132, DRAXIN, ABCA2, TMEM192, TACC2,
TNFRSF19, MAP3K13, SAG, GHR, HYAL4, TRIM73, ADAM29, MINAR2, AP4S1, SCRG1, SH2D3A, FBLIM1, ZNF382, CFAP221, RP11-1348G14.1, KCNJ5, WDPCP, AP006285.1, AP006285.2, ZNF774, SYTL2, SLC9A4, TMEM212, RBM22P2, CAMK2B,
GEMIN6, MLANA, CCDC30, ARPIN, BCAS4, SKA1, PDE4C, PTGR2, FITM2, ERBB2, KCNE4, RP11-217O12.1, CTD-2547L16.3, COX6B2, SLC35E3, FBXL18, SLITRK2, EMP2, MOGAT3, TCF23, AC110926.4, ZNF429, CHST5, DENND2C, C8orf34,
TSPAN10, GLB1L3, IRAK1BP1, SYT5, KIF6, KB-1980E6.2, ADGRF1, TLCD3B, DOCK8-AS1, PPP5D1P, HES2, ZBTB8A, ZNF793, SCN3B, KCNH6, FAM221A, PRAMEF28P, RP11-44D5.1, CTB-147N14.7, TSPY18P, TSPY19P, AC006335.10, RP11-160K17.1, ANKS1B, RP11-507A3.1,
AC087499.8, AC009947.2, RP11-105L10.1, FXYD6P3, RP11-529J17.5, RP11-627K11.5, RP11-17E15.1, TSPY21P, IGHVII-62-1, AC087651.1, AC005042.1, AC006499.9, AC007322.5, AC008622.1, AC008641.1, AC011380.1, AC012363.1, AC016734.1, AC018902.1, AC022210.1, AC026449.1, AC055866.1, AC069499.1, AC073130.2, AC091304.1,
AC098784.1, AC104581.1, AC105009.1, AC126407.1, AL049872.1, AL138751.1, AL158839.1, AL356135.1, AP001888.1, CR759815.1, CR847794.1, CT476828.15, CT476828.7, CT476828.8, CTD-2031P19.4, GU182354.5, GU182358.3, HCG19P, IGHD1-1, IGHD1-14, IGHD1-20, IGHD1-26, IGHD1-7, IGHD1OR15-1A, IGHD1OR15-1B,
IGHD2-21, IGHD4-11, IGHD4-17, IGHD4-23, IGHD4-4, IGHD4OR15-4A, IGHD4OR15-4B, IGHD5-12, IGHD5-18, IGHD5-24, IGHD5-5, IGHD5OR15-5A, IGHD5OR15-5B, IGHD6-13, IGHD6-19, IGHD6-25, IGHD6-6, IGHD7-27, IGHV1OR16-2, IGHVIII-22-2, KRT18P53, NMTRS-TGA3-1, RP1-66C13.2, RP11-145M9.2, RP11-157B13.10,
RP11-23E10.5, RP11-324E6.8, RP11-395E19.5, RP11-432M8.4, RP11-435I10.6, RP11-467N20.8, RP11-552E4.4, RP6-166C19.17, RP6-166C19.18, RP6-166C19.20, RP6-166C19.23, RPL41P5, TRBD1, TRDD1, TRDD2, TRDD3, TSPY16P, USP9YP22, USP9YP24, WI2-1043J20.1, GS1-388B5.8, RP11-790L1.3, CTD-2057D4.2, CT47A6, AC010154.2,
CH17-223I5.7, CH17-184J24.5, RP11-483E23.12, RP11-536P16.11, CYP3A137P, AC063956.1, AC063956.2, RP1-37N7.7, AP000351.4, ELOCP13, TRAPPC2P9, RP13-177J6.1, RP13-177J6.2, RP5-901A4.5, CTD-2579N5.4, RP11-42I10.3, RP11-492L8.1, RP11-485B17.12, RP5-1193P9.2, RP11-564H18.1, RP1-202I21.3, KRTAP9-11P, RP5-1014O16.9, GU182354.3, RP4-608O15.3,
KRTAP5-14P, DUX4L12, RP6-166C19.12, RP6-166C19.13, RP6-166C19.15, RP6-166C19.16, RP6-166C19.19, RP6-166C19.21, RP11-568A7.1, RP11-1236K1.11, RP11-153F5.2, REXO1L4P, AL135842.1, RP11-373F14.2, RPS27AP14, KSR1P1, KIR3DX1, GFOD2, RP11-932O9.3, AC137527.2, INTU, GK5, RP11-657G5.2, SLC25A1P2, PLA2G12AP2,
RP11-726G23.8, RP1-138A5.2, ELOCP5, GU182353.5, KSR2, RP1-232L24.5, RP11-144A16.4, RP1-209B9.2, RP11-1437A8.7, RP11-23E10.7, GU182355.5, AC004386.3, RP11-75A5.1, RP1-107N3.2, SLC25A16, SLC14A2, CTD-2194M22.1, RP11-167H9.1, RDH16, SPIRE2, RP11-521D12.4, SRARP, RP11-484M3.5, AGPAT5P1, AC007557.5

Transcription factor: GTF2IRD2B (GTF2I repeat domain containing 2B)
